SLC16A6
Homo sapiens, miEAA, miRTarBase mature

microRNAs (23):
- hsa-miR-124-3p
- hsa-miR-1277-5p
- hsa-miR-190a-3p
- hsa-miR-192-5p
- hsa-miR-215-5p
- hsa-miR-3152-3p
- hsa-miR-335-5p
- hsa-miR-3675-3p
- hsa-miR-3684
- hsa-miR-3688-3p
- hsa-miR-4282
- hsa-miR-4427
- hsa-miR-4495
- hsa-miR-4724-5p
- hsa-miR-5011-5p
- hsa-miR-5197-3p
- hsa-miR-5580-3p
- hsa-miR-6083
- hsa-miR-643
- hsa-miR-6502-3p
- hsa-miR-6856-3p
- hsa-miR-8076
- hsa-miR-891b
